Organism: Xenopus laevis
Source: Gene Ontology annotations
Aspect: biological process
Evidence codes: IEA electronic annotation

Genes annotated directly (2):
- sptbn1.L (spectrin, beta, non-erythrocytic 1 L homeolog): acts upstream of or within, IEA
- tigd5.L (tigger transposable element derived 5 L homeolog): acts upstream of or within, IEA

GO term: central nervous system formation
The process that gives rise to the central nervous system. This process pertains to the initial formation of a structure from unspecified parts. The central nervous system is the core nervous system that serves an integrating and coordinating function. In vertebrates it consists of the brain, spinal cord and spinal nerves. In those invertebrates with a central nervous system it typically consists of a brain, cerebral ganglia and a nerve cord.
Identifier: GO:0021556
Parent terms: is a anatomical structure formation involved in morphogenesis; part of central nervous system morphogenesis
